# positive regulation of glutamate secretion

Organism: Mus musculus
Source: Gene Ontology annotations
Aspect: biological process
Evidence codes: IEA electronic annotation; IMP mutant phenotype; ISO sequence orthology

Any process that activates or increases the frequency, rate or extent of the controlled release of glutamate.

Genes annotated directly (2):
- Syt4 (synaptotagmin IV): involved in, IMP PMID:15197251
- P2rx7 (purinergic receptor P2X, ligand-gated ion channel, 7): acts upstream of or within, IMP (positively regulates glutamate secretion) PMID:15640761; IMP (positively regulates glutamate secretion) PMID:17306762

Genes annotated directly: involved in, ISO (5):
- Dpysl2 (dihydropyrimidinase-like 2)
- Nr3c1 (nuclear receptor subfamily 3, group C, member 1)
- Cck (cholecystokinin)
- Avpr1b (arginine vasopressin receptor 1B)
- Grin2b (glutamate receptor, ionotropic, NMDA2B (epsilon 2))

Genes annotated directly: involved in, ISO; IEA (6):
- Adora2a (adenosine A2a receptor)
- Avp (arginine vasopressin)
- Avpr1a (arginine vasopressin receptor 1A)
- Gabbr1 (gamma-aminobutyric acid type B receptor subunit 1)
- Kmo (kynurenine 3-monooxygenase)
- Ntsr1 (neurotensin receptor 1)

Further genes annotated to more specific terms (6):
- Dtnbp1 (dystrobrevin binding protein 1)
- Ptgs2 (prostaglandin-endoperoxide synthase 2)
- Snap25 (synaptosomal-associated protein 25)
- Ptger2 (prostaglandin E receptor 2 (subtype EP2))
- Rab3gap1 (RAB3 GTPase activating protein subunit 1)
- Stxbp1 (syntaxin binding protein 1)

Identifier: GO:0014049
Synonyms: up regulation of glutamate secretion; up-regulation of glutamate secretion; upregulation of glutamate secretion
Parent terms: is a regulation of glutamate secretion; is a positive regulation of organic acid transport; is a positive regulation of amino acid transport; is a positive regulation of secretion by cell
Regulates: positively regulates glutamate secretion
Child terms with annotated genes: positive regulation of glutamate secretion, neurotransmission (7)
